Organism: Homo sapiens
Source: LncTarD

Positively regulated targets (2):
- POU5F1 (POU class 5 homeobox 1): Breast cancer, interact with protein, cell proliferation(+);cell migration(+);epithelial to mesenchymal transition(+);apoptosis process(-); PMID 30927330
- SOX2 (SRY-box transcription factor 2): Breast cancer, interact with protein, cell proliferation(+);cell migration(+);epithelial to mesenchymal transition(+);apoptosis process(-); PMID 30927330

Regulator (lncRNA or gene): GATD3 (glutamine amidotransferase class 1 domain containing 3)
